Organism: Macaca mulatta
Source: Gene Ontology annotations
Aspect: molecular function
Further genes annotated only to more specific terms: 1106
Evidence codes: IBA biological aspect of ancestor; IEA electronic annotation

Genes annotated directly (1):
- INCENP (inner centromere protein): enables, IBA; IEA

Genes annotated directly: enables, IEA (11):
- APP (amyloid beta precursor protein)
- ATP6AP1 (ATPase H+ transporting accessory protein 1)
- BAG6 (BAG cochaperone 6)
- CA9 (carbonic anhydrase 9)
- CAPRIN1 (cell cycle associated protein 1)
- CDKN1A (cyclin dependent kinase inhibitor 1A)
- ITGB6 (integrin subunit beta 6)
- NEK7 (NIMA related kinase 7)
- PRNP (prion protein)
- PTN (pleiotrophin)
- TP53 (tumor protein p53)

GO term: molecular function activator activity
A molecular function regulator that activates or increases the activity of its target via non-covalent binding that does not result in covalent modification to the target.
Identifier: GO:0140677
Parent terms: is a molecular function regulator activity
Child terms with annotated genes: actin severing activator activity (1); ATPase activator activity (23); enzyme activator activity (570); signaling receptor activator activity (524); transcription regulator activator activity (9); transporter activator activity (23)
